Organism: Mus musculus
Source: CellMarker 2.0
Tissue: Breast
Condition: normal

Marker genes (5):
- Mrc1 (mannose receptor, C type 1): reported as CD206; experiment (PMID 32479261)
- Csf1r (colony stimulating factor 1 receptor): experiment (PMID 32479261)
- Cd14 (CD14 antigen): experiment (PMID 32479261)
- Cd68 (CD68 antigen): experiment (PMID 32479261)
- Mafb (MAF bZIP transcription factor B): experiment (PMID 32479261)

Cell type: Macrophage, Breast
Cell Ontology: CL:0000235
Papers: Tissue-resident macrophages promote extracellular matrix homeostasis in the mammary gland stroma of nulliparous mice. eLife 2020 (PMID 32479261)
